Organism: Homo sapiens
Source: Harmonizome dataset GO Biological Process Annotations 2025
Set type: biological process
Association: gene-biological process associations from curated gene annotations
Measurement: association by literature curation

Genes (148):
ACADL, ACE2, ACHE, ACOD1, ACSL1, ADCYAP1, ADIPOQ, ADIPOR1, ADIPOR2, ADRB1, ADRB2, ADRB3, AGTR1, AGXT, AKR1C1, AKR1C3, ALMS1, ALPL, APPL2, BSCL2, CAMK1D, CAV1, CBR1, CCNB1, CCR2,
CD36, CDK1, CDPF1, CEBPB, CHCHD2, CLEC7A, CMKLR1, CNOT3, CPT2, CXCR4, DBH, DCXR, DECR1, DHRS4, DIO2, DISP3, DYNC1H1, EBF2, EHMT1, ELOVL3, ELOVL6, EPAS1, ESRRG, FABP4, FABP5,
FFAR4, FGF21, G0S2, GADD45A, GADD45G, GATM, GHITM, GHRL, GJA1, GNAS, GPR3, GRB10, GRB2, HADH, HCRT, HDAC3, HSF1, HTN1, IFNAR1, IFNG, IFNLR1, IGF1R, IL10RB, IL13, IL18,
IL4, IL4R, INS, INSR, IRF4, JAK2, JCHAIN, KDM1A, KDM3A, KDM6B, KSR2, LCN2, LDLR, LEP, LEPROT, LETMD1, LIPT2, LPIN1, MAPK14, MFAP2, MFN2, MT3, NOX5, OAS1, OGT,
OMA1, OXT, OXTR, PARK7, PDGFB, PDGFC, PDGFRB, PEMT, PER2, PHOX2B, PID1, PLAC8, PPARGC1A, PPARGC1B, PRDM16, PRELID1, PRKAB1, PRKAB2, PRLR, PROC, PTH2R, RIPK1, RNF41, ROMO1, SCD,
SIRPA, SIRT6, SLC35A4, SLN, SMARCA4, STAT6, SYK, TGFBR2, THBS1, THRA, TMEM106A, TP53, TRPM8, TRPV2, TSHR, TTF2, UCP1, UCP2, VEGFA, YBX2, ZBTB7B, ZC3H12A, ZNF516

Gene list: positive regulation of metabolic process
Any process that activates or increases the frequency, rate or extent of the chemical reactions and pathways within a cell or an organism. (Gene Ontology, GO_0009893)
Link: http://amigo.geneontology.org/amigo/term/GO:0009893
